Organism: Homo sapiens
Source: Enrichr library Rummagene signatures
Set type: gene sets mined from supplementary tables of open-access papers
Resource: https://rummagene.com/

Labelled up (13):
FOXO1, GFI1B, HIF1A, IRF7, MYOD1, PAX6, PPARA, STAT1, STAT5A, STAT5B, TAL1, TBX5, VSX2

Set: PMC4496176-oncotarget-06-8687-s003.xls-prostate Up-Regulated-00340 Histidine Metabolism 22
Study: PMC4496176
